# Absence of eyebrow

Organism: Homo sapiens
Source: Enrichr library DisGeNET
Set type: genes associated with a disease
Resource: https://www.disgenet.org

Genes (45):
WNT10A, PRRX1, SF3B4, DCLRE1C, EDA2R, RMRP, CYP4F22, SNRPE, FLI1, EPS8L3, IL7R, LIPN, RIPK4, ALOXE3, SULT2B1, OTX2, EDA, MAP2K1, IL2RG, COL3A1, ADA, LMNA, ABCA12, COL5A1, PCNT,
ITGB6, HR, NIPAL4, SHOC2, ALOX12B, GJB2, TGM1, DCAF17, AHSG, KRAS, MAP2K2, BRAF, RAG1, CHD7, RPL21, LIG4, TWIST2, GJB6, ZMPSTE24, RAG2
